Gene list: PCDH10
Species: Homo sapiens
Database: Harmonizome dataset Pathway Commons Protein-Protein Interactions
Description: protocadherin 10. This gene belongs to the protocadherin gene family, a subfamily of the cadherin superfamily. This family member contains 6 extracellular cadherin domains, a transmembrane domain and a cytoplasmic tail differing from those of the classical cadherins. The encoded protein is a cadherin-related neuronal receptor thought to function in the establishment of specific cell-cell connections in the brain. This gene plays a role in inhibiting cancer cell motility and cell migration. Alternative splicing results in multiple transcript variants encoding different isoforms. [provided by RefSeq, Jan 2015] (NCBI Entrez Gene Database, 57575)
Link: http://www.ncbi.nlm.nih.gov/gene/57575
Set type: interacting protein
Association: protein-protein associations from low-throughput or high-throughput protein-protein interaction data
Measurement: association by data aggregation

Genes (23):
BRK1, PTPN1, CTNND2, CTNND1, RAD23A, ERBB4, PCDH17, PSMC2, CSNK2B, DLG4, FER, CYFIP1, ABI2, FYN, CSNK2A1, NCKAP1, EGFR, ERBB3, NLGN1, ERBB2, CSNK2A2, SRC, WASF1
